# Membrane

Organism: Homo sapiens
Source: Harmonizome dataset COMPARTMENTS Experimental Protein Localization Evidence Scores 2025
Set type: cellular component
Association: protein-cellular component associations by integrating evidence from experimental studies
Measurement: association by data aggregation

Double layer of lipid molecules that encloses all cells, and, in eukaryotes, many organelles; may be a single or double lipid bilayer; also includes associated proteins. (Gene Ontology, GO_0016020)

Genes (1000):
TPR, TMPO, EZR, CTNNB1, SLC16A1, EGFR, NUP153, CCDC124, PYGL, AKAP12, EMD, SCIN, MISP, TOX4, MAP4, CORO1B, MSN, CD44, ADA, BAG3, JPT2, HPS3, PDHX, LIMA1, CD2AP,
THBS2, AMPD3, LMNB1, LBR, SLC41A3, TMEM43, GUCA1ANB-GUCA1A, NUP35, GNPDA1, TOR1AIP1, EPB41L2, AHNAK, GPRC5A, SLC1A5, CDAN1, CKAP2L, ITSN1, FZD6, SUN2, DENND6B, SYNE2, CNOT12, FIGN, DIAPH3, FARS2,
ERBIN, VIL1, ENAH, SNX9, UBR2, SLC16A3, TXNIP, TMEM222, PCM1, MARCHF7, PALB2, EPB41L3, DBN1, PRKCA, HSPB1, APBB1, NUP50, CALD1, USPL1, NF2, ERBB2, RAB29, CKAP5, GAPDH, AHNAK2,
SHANK1, KANSL2, FBLN5, FLNA, RCCD1, NHERF1, ZNF655, UBQLN2, ANKRD13A, STX18, CD99L2, PCSK7, ALDH3A1, ADD1, F13A1, NCS1, B2M, EBAG9, DNAJC9, RNF6, AADAT, PRKCSH, CCDC24, AMACR, IKZF3,
TEX35, RC3H1, USP2, ZNF185, FANCI, ZNF598, FAM135B, BAIAP2, ANXA1, PSMC5, AMPH, NKTR, PALM, TRIM69, LAX1, PDS5A, TASP1, TPRN, ATP2B4, ERC1, FBXO38, TJP2, ENKD1, OCIAD2, SNCG,
SFSWAP, DPYSL2, GINM1, ANKIB1, SPATC1L, PACSIN3, YOD1, BAIAP2L1, TXNDC11, FLNB, PHF20L1, PPP2R1B, CCDC15, PIGQ, CSDE1, SDE2, ENO3, SKA3, PCDHAC2, SLC35F5, NMBR, BASP1, ITGB8, SLC45A4, AHCTF1,
ADAM2, CNKSR2, BTN2A1, TTLL10, BRD1, UBE2D4, UBE2D2, UBE2D1, HYLS1, MRPS23, JMJD4, NHERF2, NAV3, HMOX1, FHIT, FLNC, PCBD2, DUS1L, KIAA0930, SNAP23, CCDC62, MADD, ROBO1, ZCCHC3, STK17B,
CD4, EIF2B4, IL12RB2, CCDC81, CRLF3, LZTS1, ATP2B3, CEP57L1, PPP1R16A, VCPIP1, ANO2, SLC2A1, ZNF227, FYB1, NIBAN1, CYBC1, TMEM266, ABCG2, CEP295, SCEL, CCBE1, TNKS, KATNIP, ATIC, XPC,
SLC26A8, UBAP1, ZBTB33, WDR3, HROB, LRRC71, EIF5, PRMT7, CFLAR, GSTP1, VASP, RANGAP1, TIGD7, GADL1, XPO1, MPL, CSKMT, CTNND1, EPB41L5, ADAM10, PKM, PROS1, PHF20, RECQL5, GCA,
RPGRIP1L, SRRM3, CCDC8, SVIL, CHD9, HOMER3, KATNB1, PIGN, SUCLG1, CFL2, OBSCN, AFDN, VPS50, ODR4, ESD, BSDC1, ADAM12, SCNN1D, ZC3H12C, IL13, PROSER2, DQX1, MRPL42, PPFIBP1, RCC2,
PPP1R12B, UTRN, HERPUD1, AKR1C1, ASPM, NEK1, MIMS2, METAP2, MNMIP1, CTSF, KPNB1, SAAL1, PDIA5, RGS10, BCORL1, DOCK2, CHD1L, PRPF40B, TNRC18, AAK1, MTM1, ITGB1, DAAM1, ACAP2, DDAH1,
GFRA3, SLC46A1, EEF1AKMT1, AXIN2, CCDC112, MMACHC, ZC3H11A, GPATCH2, BLOC1S6, LRRIQ3, STAMBPL1, SLC7A5, FCAR, OR8S1, EEF2, ITGA3, PHACTR4, SNX33, NPFFR2, AMOTL2, CALML5, LONRF1, EHBP1L1, FABP5, TMEM245,
EPS8L2, FGD1, TOLLIP, FLAD1, SLC30A1, DSG2, SPART, COQ8B, RGPD1, CEP89, SLC25A2, LCORL, SLC25A21, EFR3A, OAS3, SRPK1, SLC5A3, CLCN6, TMEM175, ZSWIM1, RBMX2, OLIG2, GCLM, WDR12, MTPN,
HSCB, PSMD9, PRDX5, NUDCD3, ARHGEF12, AVEN, SLC46A3, HYI, RASAL1, ARHGAP18, ARHGAP40, DNAJB4, EIF2B3, PHGDH, EIF4B, DDX23, ACLY, RAB23, NMT1, FTO, GCC1, SLC36A4, SIPA1L1, MARK3, SCRIB,
SLC4A2, C1QBP, TTC17, CNTD1, DENND1C, TRMU, NUS1, SH3BGRL, NMT2, KIAA1549, RPIA, RAP1GAP2, GLRX, KIF26B, TRPM2, SPINT1, RNF114, MYO10, BRCA1, MX1, TMEM218, HENMT1, FBLN7, RALGAPA2, MFAP1,
TCHHL1, EPB41, FILIP1L, LNX2, CDH4, ZNF503, PIGB, ACHE, UQCC1, GPATCH1, PRRT3, IL7R, ANKRA2, ARMCX5-GPRASP2, TYW3, SCAMP4, PKD2L2, ZNF197, BZW2, CNNM4, FKBP2, MRNIP, DENND10, BLTP3B, CFAP157,
CFAP299, DRC4, NHSL3, NCAM1, KLHL41, ECT2, DHPS, SYMPK, RSPH3, CMTM4, LASP1, TDRKH, COX7A2L, PACRGL, INCENP, RIOK3, PROCA1, ACOT9, CREB3L4, PTCD3, PDZD8, PPP1R42, CRYAB, SAMD15, ARHGEF11,
CNKSR3, NIBAN2, SP3, ITGB7, FASN, SYNC, LIG4, KIF26A, FLCN, GLE1, WASF2, PNCK, REPS1, CASP4, ZSWIM8, IQGAP2, MARCKS, BFSP1, CBY2, NLRP10, ERC2, TET2, NUP62, UBE2S, ARHGEF1,
ERBB3, HSH2D, TBCE, MSTO1, SUPT6H, IQGAP1, MPHOSPH9, EPGN, TBC1D9B, HUNK, ZNF397, DCBLD2, CLTB, HINT1, CATSPER2, YIPF4, TTC23, CCDC71, SLK, CCDC77, ZC3HC1, DHDDS, GOLPH3L, ZMYND10, AKAP11,
TULP3, CASC3, KIF17, SSH1, DHX37, NT5E, KAT8, ADAMTSL4, CCT3, PPTC7, PDZD2, ANKEF1, BACE1, CX3CL1, ADCK5, USP20, HAPLN3, PRR7, XRN1, DNAAF1, HTRA3, REXO5, RIPK1, MUC1, AP3B2,
GTPBP4, CCDC97, MRTO4, MCMBP, ZNF213, UBE2C, RBM33, CFAP410, TPD52, CXADR, CDV3, PPP6R3, DFFA, FSCN1, PTPN12, SYT4, ENO1, RAB27B, FSD1L, WDR6, CCAR2, ZNF783, PAWR, S100A14, HDAC8,
GTSE1, NSUN3, EFHC1, LLGL1, TMEM109, NGFR, KRTAP25-1, LRRFIP1, C5AR1, ZBTB1, TRPM4, ABCD1, UAP1, ARID5B, RAMP1, HIC2, CORO2B, SPHK1, CCDC34, MCOLN1, ZSCAN22, CA9, RAPSN, ZNF717, SLC16A2,
RCSD1, DCUN1D2, GFOD1, TCHP, PDLIM5, AKAP10, NEO1, PTPRS, ARID2, PRKCZ, PAK1IP1, GSR, PTPRN2, ABCB11, NGEF, RASD2, FAIM, ADPRHL1, ZNF521, GRAMD1A, USP4, STAT2, MINDY3, CAVIN1, MARCHF10,
EHBP1, SORT1, CFAP97, MAP4K1, MLF2, PLAA, OLIG3, INTS12, TES, STPG1, TMEM192, SEPTIN7, RFX7, PAPPA, TRIML2, KCNH1, SLC39A10, PKN1, FABP2, ZDHHC20, ANKRD45, BICD2, YBX1, ZNF277, PDAP1,
MRPS15, EDNRB, KIF19, FAM169A, ATP6AP1, RASAL2, LAMA4, NCK1, KLK10, LGALS1, DNAJC6, RNF157, ACTN1, TGM2, CD81, NBAS, ATXN10, CSTB, POFUT4, ARHGAP33, SLC9A1, IL16, SLTM, ARL3, ARHGAP23,
NSFL1C, UPF3A, UBAC1, HELZ, ZNF2, RAB8A, PFDN1, ASPSCR1, MIB1, BMPR1B, ITPRID2, DRC8, CEP170, ING1, LMTK2, MICAL1, PPP1R13B, KNTC1, CGN, IL6ST, ETNK1, SH3PXD2B, CDC42EP4, LRBA, MEPCE,
AKT3, LRRC14, MDH2, SLC4A1AP, NR2C1, LPAR1, TDG, PLCD4, MKRN3, SAMHD1, TMEM186, BLVRB, UBTD1, TTF1, HSD17B10, CREB5, TRIM71, KANSL1, HAND1, ZNF354C, ELMO3, BCAR3, CADPS, L1CAM, LAMTOR1,
CIP2A, MAP3K21, SUGT1, SQLE, IKZF5, CDK16, ATP10D, ITSN2, KIAA1958, CCDC59, ARL6IP6, RNF149, OPHN1, EXOC1, TDO2, CORO2A, RASSF3, WNT8A, TRDN, INA, CCDC69, RAB13, MCF2L2, ATP2B1, ADPRH,
ARMC12, DDIAS, FLACC1, KDF1, MYO1E, TRIB3, KIF18B, EHMT1, ZC3H12A, DAB2, SMOX, XPO6, NDUFB4, PTAFR, PLEKHO2, SRP72, PARP14, CCDC107, KCNC2, DNAJC2, NFKBIA, ENTREP3, RNF145, N4BP2, LRP12,
CCNT2, PALLD, LRRC7, RRM1, MSH6, TBC1D30, MPHOSPH8, COL16A1, CUL4B, IPO5, ACOD1, RSBN1L, AFAP1L1, FMNL3, OGT, QKI, VWA5B1, ARK2C, ARHGEF26, S100A2, ARFGAP1, RCC1, LPIN2, KAZN, ITGA7,
RAB3GAP2, SMPD2, SERPINB3, STIP1, CDIPT, FBN1, FCHSD2, CRKL, DOCK9, FAM193A, ARL6, LRRC17, ZNF599, EPCAM, NUP155, KIF3C, AFAP1L2, FEN1, ZNF620, MCAM, GCH1, S100A13, KCNA6, ZNF706, SMAD1,
TM2D2, RSAD1, LRRC45, NANP, ZNF367, GNG2, PDCD7, PDCD2, PEAK1, TWF2, FZD1, ROM1, TMX4, CYP20A1, SMAGP, NUP133, DNAJB2, AMDHD1, ANXA5, SLC19A1, IL18BP, DCAF16, LMCD1, ZNF646, PSTPIP2,
ICAM1, ATOX1, SRPRB, MYO9A, ABCC1, UBASH3B, CCNYL1, TSHZ2, SLC39A14, SLC43A1, RNF5, LRRC69, LEMD2, COPZ1, STX4, NUDT16L1, WWTR1, SLC2A13, TMEM63B, ACIN1, TSG101, PPP1R9B, ERV3-1, SMAP1, USP25,
KMT2D, PARP6, CD9, ABCC3, SLCO1B3, DDX60L, TMEM97, COX6B2, CLDN4, PANX1, RDX, DAO, CD46, BTRC, RABEPK, SLC9A3, PLCB1, LZTS2, PPP1CB, SNUPN, LY6K, SHROOM2, ZMYM2, PIP5K1A, PDE4D,
RETREG3, SEPTIN3, ABHD18, BLTP3A, RTL4, TP53BP2, TFPT, DCTN6, TADA2B, DDX50, BCAR1, BBS4, BOC, APBA2, SIGLEC10, PLTP, OSBPL10, BTN3A3, CD79B, COG3, TEKT2, HMGCS1, FNIP2, ZNF518B, SLC38A7,
NDUFAF6, RNF146, DNAH6, PCDHB4, NFE2L2, TMEM237, MMP15, LYST, ABHD3, KIAA1586, SIX2, DKK1, KLF9, GLRX3, EFCAB7, SMG9, PAFAH1B2, PTPN4, NCKAP5, ADRM1, ARFGAP2, BCO2, NUP58, TRAPPC14, ARB2A,
REXO2, SLC17A5, BRIP1, KLC3, MRPS14, EVA1A, CERS2, PLAU, PRNP, LRRFIP2, ZNF292, WDR53, EXOC7, RASSF1, ACTR6, POM121C, YES1, ZNF749, SIN3B, CYB5D2, ATG3, FZR1, AFG1L, ZHX2, HIP1R,
IFRD1, PEBP1, DNAJB9, MAP4K5, SDC4, DHX34, ARHGEF28, RTN4R, GPR183, ZBTB4, ADD3, HRNR, HYCC1, TRIP6, IL33, ZNF407, ZNF487, HAUS7, DIS3L, RILPL1, PLCD3, SLC38A5, TSPYL2, RELN, ZFP90,
COL6A2, WBP4, RABAC1, PHLDA1, CTNNBIP1, APOB, SIPA1L3, TSC1, PRC1, NFX1, ALDH1A3, RIOK2, CMSS1, C6orf89, MAP2K1, MYO1B, LGALS3, GPRIN1, TRIM44, ERLIN2, GANAB, VPS8, SHTN1, EIF5B, LRCH2,
MBD3L1, RNF166, COBL, YTHDC1, ABCC6, SLC25A15, MFSD2A, NUBP2, MYOF, ORC6, PPM1F, PGRMC2, TEX9, ARHGAP10, HCFC2, UBE2QL1, BST2, SPATA2L, KIF5C, ASH2L, GPX4, ADSS2, CIAO3, CARNMT1, TBCK

Link: http://purl.obolibrary.org/obo/GO_0016020
